opioid growth factor receptor activity
Mus musculus, Gene Ontology annotations

Combining with the opioid growth factor (OGF, met-enkephalin) and transmitting the signal across the nuclear membrane. Met-enkephalin is an endogenous opioid peptide that binds to opioid and opioid growth factor receptors, regulating tissue growth in a variety of cellular processes.

Identifier: GO:0140625
Synonyms: methionine enkephalin receptor activity
Parent terms: is a peptide receptor activity
Aspect: molecular function
Evidence codes: IEA electronic annotation

Genes annotated directly (2):
- Ogfr (opioid growth factor receptor): enables, IEA
- Ogfrl1 (opioid growth factor receptor-like 1): enables, IEA
